Organism: Homo sapiens
Source: Harmonizome dataset DisGeNET Gene-Disease Associations
Set type: disease
Association: gene-disease associations curated from genetic association studies
Measurement: genetic association by data aggregation from genome-wide association and other genetic association studies

Genes (14):
NF2, CST3, SMO, PTEN, AKT1, SMARCE1, PGR, CTSL, CA9, ALAD, MLLT10, BAP1, CSTB, HES1

Gene set: Clear Cell Meningioma
Link: https://www.disgenet.org/browser/0/1/0/C0431121
